NFAT5 (nuclear factor of activated T cells 5)
Homo sapiens, TransmiR v3, ChIP-seq

Level 1: binding at a predicted promoter (25):
- hsa-mir-10396a
- hsa-mir-10396b
- hsa-mir-10401
- hsa-mir-12136
- hsa-mir-1302-10
- hsa-mir-1302-3
- hsa-mir-153-1
- hsa-mir-2467
- hsa-mir-340
- hsa-mir-3648-1
- hsa-mir-3648-2
- hsa-mir-4440
- hsa-mir-4441
- hsa-mir-4503
- hsa-mir-4520-2
- hsa-mir-4793
- hsa-mir-486-1
- hsa-mir-626
- hsa-mir-6724-1
- hsa-mir-6724-3
- hsa-mir-6724-4
- hsa-mir-6728
- hsa-mir-6835
- hsa-mir-7-3
- hsa-mir-7161

Level 2: binding at a promoter supported by high-throughput data (13):
hsa-mir-1253, hsa-mir-1292, hsa-mir-2909, hsa-mir-3680-1, hsa-mir-4461, hsa-mir-4485, hsa-mir-4515, hsa-mir-4774, hsa-mir-5001, hsa-mir-548ar, hsa-mir-6070, hsa-mir-6512, hsa-mir-6859-3
